GAD Gene-Disease Associations
Organism: Homo sapiens
Source: Harmonizome
Gene-disease associations curated from genetic association studies

aortic valve stenosis;: PTH, VDR
  An aortic valve disease that has_physical_basis_in incomplete opening of the aortic valve. (Human Disease Ontology, DOID_1712)
cardiomyopathy, dilated; dcm - dilated cardiomyopathy; heart failure: NFKB1
  disease cluster belonging to disease group cardiovascular (Genetic Association Database)
obesity; body weight: UCP3
  disease cluster belonging to disease group metabolic (Genetic Association Database)
birth weight; critical illness: CYP2D6
  disease cluster belonging to disease group unknown (Genetic Association Database)
testicular germ cell tumour: AR, CYP17A1, CYP1A1, HSD17B1, HSD17B4
  disease cluster belonging to disease group cancer (Genetic Association Database)
adenocarcinoma; epstein-barr virus infections; nasopharyngeal neoplasms: TP53
  disease cluster belonging to disease group cancer (Genetic Association Database)
increasing risk and a poor prognosis of renal cell carcinoma: IL4R
  disease cluster belonging to disease group cancer (Genetic Association Database)
disease susceptibility; metabolic syndrome x: PPARG
  disease cluster belonging to disease group metabolic (Genetic Association Database)
personality trait, 'novelty seeking': DRD4
  disease cluster belonging to disease group psych (Genetic Association Database)
breast neoplasms, male: BRCA1, BRCA2
polycystic kidney, autosomal dominant: DKK3, ITGA8, NOS3, PKD2
anemia, sickle cell; stroke: G6PD
  disease cluster belonging to disease group hematological (Genetic Association Database)
diabetes, type 2; hypertension; diabetes, type 1: CYP2J2
  disease cluster belonging to disease group unknown (Genetic Association Database)
microsatellite instability; neoplasms, germ cell and embryonal; testicular neoplasms: BRAF, KRAS
  disease cluster belonging to disease group cancer (Genetic Association Database)
anemia; gastritis, atrophic; nervous system diseases; vitamin b 12 deficiency: MTHFR
  disease cluster belonging to disease group hematological (Genetic Association Database)
hypersensitivity; neoplasms: CES2
  disease cluster belonging to disease group cancer (Genetic Association Database)
blood pressure, arterial; heart rate: ADH1B, ADRA2B, ADRB1, ALDH2, GNAS
  disease cluster belonging to disease group cardiovascular (Genetic Association Database)
optic atrophies, hereditary; optic atrophy, autosomal dominant; optic atrophy, hereditary, leber: OPA1, OPA3
  disease cluster belonging to disease group vision (Genetic Association Database)
leukemia, lymphocytic, chronic, b-cell; lymphoma, non-hodgkin: LTA, TNF
  disease cluster belonging to disease group cancer (Genetic Association Database)
clozapine response: HTR2A, HTR2C
  disease cluster belonging to disease group psych (Genetic Association Database)
body weight; thromboembolism: CYP2C9, VKORC1
  disease cluster belonging to disease group unknown (Genetic Association Database)
hepatitis c, chronic; iron overload; liver cirrhosis: HFE
  disease cluster belonging to disease group infection (Genetic Association Database)
hypertension; intracranial arteriosclerosis; stroke: ACE
  disease cluster belonging to disease group cardiovascular (Genetic Association Database)
abortion, spontaneous; diabetes, gestational; gestational diabetes mellitus: ACE
  disease cluster belonging to disease group reproduction (Genetic Association Database)
hyperandrogenism; premature pubarche: ADRB3, CYP21A2, HSD3B2, IRS1, NR3C1
  disease cluster belonging to disease group metabolic (Genetic Association Database)
recurrence; thrombophilia: F2, F5
  disease cluster belonging to disease group cardiovascular (Genetic Association Database)
stomach ulcer: CYP2C19
bacterial infections; cross infection: MBL2
  disease cluster belonging to disease group infection (Genetic Association Database)
blood pressure, arterial; atherosclerosis: AGT, AGTR1, CYP11B2, MMP3
  disease cluster belonging to disease group cardiovascular (Genetic Association Database)
cardiomyopathies; heart defects, congenital: ACE, AGT, AGTR1, CMA1, CYP11B2
  disease cluster belonging to disease group cardiovascular (Genetic Association Database)
